CEBPE (CCAAT enhancer binding protein epsilon)
Homo sapiens, ChEA3 tissue library, fibroblast

Content: genes co-expressed with the factor in samples of this tissue

Co-expressed genes (300):
TRAJ17, GH1, RP5-892F13.2, PRSS3P3, RP11-380I10.3, FCER1G, OR10G3, RP11-583F24.5, RP1-57E3.1, RP11-359P18.6, RP11-129I12.3, CCKAR, CSTP1, TRAJ61, FRG2LP, OR6C64P, CNGA2, TNN, CH17-224D4.1, OR52Y1P, RP11-216N14.5, ODF1, NCR2, MRGPRD, TPRX1P1,
AVPR2, RP11-467M13.3, OR5BE1P, RP11-399F4.1, RP11-388K12.3, RP11-466P24.5, MAGEB1, TRBV7-6, TMEM174, OR2AG1, PAX7, TOMM22P4, SCT, RP11-655M14.4, ATP6V1G1P6, RNF152P1, EI24P3, CARTPT, ETV3L, POTEA, NLRP2B, COL6A5, KLK15, RFPL3, AKAP4,
TSPO2, POM121L1P, IFNL3, LYZL2, AC226150.3, CTB-88F18.2, FAM187B2P, SIGLEC21P, AC087499.5, RP11-468N14.5, FAM166AP6, C1QL1P1, RP11-170L3.7, AC008132.14, OR8A2P, FTHL17, MED15P8, RP11-501H19.2, DNAJB8, RP11-692E14.1, HIRAP1, CLUHP11, RP11-768G3.1, FABP3P2, NDUFS5P4,
RP11-182E14.1, OR14C36, AP000403.3, UGT2B29P, RP11-589N15.1, RP11-179G8.1, GLUD1P9, ZNF646P1, AC136352.1, RP11-282M24.1, PIGPP4, OR5M3, OR7G2, GTF2F2P2, OR2G6, OR51L1, HDGFL1, CTD-3073N11.7, SAGE3P, SLC2A7, RP3-477O4.5, KRTAP8-3P, AC093063.2, APCS, GFRA4,
RP11-358N4.6, OR6C75, OR4Q1P, MTND4P5, POM121L3P, OR6B3, OR1M1, AC005255.6, OR4L1, RP11-529A4.15, RP4-620E11.5, RP11-380D15.2, MTND1P24, FMR1NB, GARIN3, RP11-275N1.3, RP11-334E6.4, RP11-93B21.1, RP11-50I19.1, RP11-338N12.1, SLC20A1P3, THEMIS3P, RP11-104H15.12, KRT125P, AC018880.1,
OR1I1, RP11-88L20.1, RP11-534P19.1, RPL32P35, NIP7P1, RP11-746P2.6, TMEM82, OR5AC4P, IFNA16, OR13A1, PRR35, FAM47A, PPP1R2C, RP11-131O15.2, MTND4P27, RP4-591B8.3, PNPT1P2, ADAM2, UBTFL1, FAM24A, OR10G6, LONRF2P2, RP11-366M4.19, OR5T3, MTND1P28,
MTND3P13, SPATA31A6, OR5BB1P, OR2T6, MTND2P18, RP11-59D5__B.3, MARK2P13, OR5BM1P, RP4-552O12.1, USP17L27, USP17L28, USP17L29, USP17L30, RP11-434H6.2, TRAV3, PAWRP1, FATE1, RP11-626K17.5, RP11-402P6.2, OR2AP1, SPZ1, VN2R3P, AC092638.1, SPO11, WBP1LP11,
LIPT1P1, NPAP1P4, IRF5P1, OPN1MW3, FMO10P, SCGN, OR4F7P, SUPT20HL2, NPAP1P6, IGHV3OR16-7, TRIM60P13, KRT28, C16orf78, PASD1, ZNF114P1, RP11-16P20.2, PPIAP17, GAS2L1P1, MTND5P35, HORMAD2, IGHV1-46, ABCD1P2, SPATA31D4, RP11-684B2.5, SPATA31D3,
OR52N3P, TRBV17, CPXCR1, ANKRD66, CH17-118O6.4, PABPC1P8, VN2R1P, OR4C15, IGKV2OR22-3, OR2B7P, TRPV5, NXF2B, RP11-548K12.5, HSFY1P1, RP11-41L14.1, RP11-126O22.9, OR11H2, CCR2, PRAMEF22, GPR88, OTP, PRAMEF34P, RP11-104C4.2, LYPLA1P1, LCN8,
FABP9, LA16C-60G3.6, HPRT1P3, RPSAP68, KRT18P50, RP11-342M1.6, P2RY10BP, SLC22A12, AGR3, LGALS9B, SLC34A1, BPIFA4P, BNIP3P41, RP11-326A19.2, GRAMD4P2, OR6C3, GPR42, VN1R28P, MOB1AP2, TCP11X2, RP11-457I16.4, RP1-140K8.3, KRTAP10-7, OR13F1, IL17A,
RP11-81B23.1, MGAM2, RP11-747I9.1, AC090954.5, RP11-344N17.9, SIGLEC12, SLC10A2, ZNF541, RP11-192B18.1, RP11-294C11.3, ACTL9, HSD3BP2, RP11-504E21.1, GOLGA8EP, SPATA31F2P, RP11-815J4.5, OR51I2, CTAGE16P, PCNPP2, RP11-339F13.2, TRIM60P15, APOA5, OR10G4, AK4P5, RP11-790I12.6,
RP11-360D2.1, OR4K15, CICP5, TMPRSS11GP, CTD-2014B16.1, RP11-118H4.3, OR51G2, TBC1D3P6, RP11-93O14.1, OR5D18, SPRR2B, CROCCP1, RP11-294C11.7, GUCY2F, BX842568.2, CRP, RP3-419C19.3, PRAMEF15, OR8K5, KNCN, TLK1P1, STRCP1, ELOA3DP, RP11-955H22.4, BRS3
